positive regulation of feeding behavior (GO:2000253)
Homo sapiens, miEAA, GO Annotations indirect mature

microRNAs (61):
- hsa-miR-10b-5p
- hsa-miR-1183
- hsa-miR-124-3p
- hsa-miR-129-5p
- hsa-miR-196b-3p
- hsa-miR-19a-5p
- hsa-miR-19b-1-5p
- hsa-miR-19b-2-5p
- hsa-miR-2052
- hsa-miR-20a-3p
- hsa-miR-26b-5p
- hsa-miR-3154
- hsa-miR-329-3p
- hsa-miR-335-5p
- hsa-miR-3606-3p
- hsa-miR-362-3p
- hsa-miR-3680-3p
- hsa-miR-369-5p
- hsa-miR-3919
- hsa-miR-3941
- hsa-miR-4307
- hsa-miR-4311
- hsa-miR-450b-5p
- hsa-miR-452-3p
- hsa-miR-4659a-5p
- hsa-miR-4659b-5p
- hsa-miR-4691-5p
- hsa-miR-4742-3p
- hsa-miR-4747-5p
- hsa-miR-4775
- hsa-miR-4776-3p
- hsa-miR-4777-3p
- hsa-miR-4789-3p
- hsa-miR-488-3p
- hsa-miR-496
- hsa-miR-507
- hsa-miR-510-3p
- hsa-miR-513a-3p
- hsa-miR-513c-3p
- hsa-miR-5196-5p
- hsa-miR-526b-5p
- hsa-miR-548l
- hsa-miR-557
- hsa-miR-5590-5p
- hsa-miR-5701
- hsa-miR-603
- hsa-miR-6079
- hsa-miR-638
- hsa-miR-642a-3p
- hsa-miR-642b-3p
- hsa-miR-654-3p
- hsa-miR-671-5p
- hsa-miR-6728-3p
- hsa-miR-6792-3p
- hsa-miR-6819-3p
- hsa-miR-6828-5p
- hsa-miR-6869-5p
- hsa-miR-6877-3p
- hsa-miR-7515
- hsa-miR-8485
- hsa-miR-9500
